Organism: Mus musculus
Source: Gene Ontology annotations
Aspect: molecular function
Evidence codes: IEA electronic annotation; ISO sequence orthology; ISS sequence or structural similarity

Genes annotated directly (1):
- Sirt2 (sirtuin 2): enables, ISS; IEA; ISO

GO term: histone methacryllysine demethacrylase activity
Catalysis of the reaction: N6-methacrylyl-L-lysyl-[histone] + H2O = 2-methylprop-2-enoate + L-lysyl-[histone].
Identifier: GO:0140219
Parent terms: is a histone modifying activity
